# Short humerus

Organism: Homo sapiens
Source: DisGeNET, all sources
Class: Congenital Abnormality

Score 0.1 to 0.3 (24):
- ATP7A (ATPase copper transporting alpha)
- FANCB (FA complementation group B)
- FLNA (filamin A)
- FLNB (filamin B)
- FZD2 (frizzled class receptor 2)
- IHH (Indian hedgehog signaling molecule)
- SNRPB (small nuclear ribonucleoprotein polypeptides B and B1)
- TBX5 (T-box transcription factor 5)
- TBX3 (T-box transcription factor 3)
- ZIC3 (Zic family zinc finger 3)
- GDF5 (growth differentiation factor 5)
- GNPAT (glyceronephosphate O-acyltransferase)
- AGPS (alkylglycerone phosphate synthase)
- NOG (noggin)
- LONP1 (lon peptidase 1, mitochondrial)
- RECQL4 (RecQ like helicase 4)
- GPC6 (glypican 6)
- POLR3A (RNA polymerase III subunit A)
- IFT122 (intraflagellar transport 122)
- SALL4 (spalt like transcription factor 4)
- LMBR1 (limb development membrane protein 1)
- ALG12 (ALG12 alpha-1,6-mannosyltransferase)
- GSC (goosecoid homeobox)
- RNU4ATAC (RNA, U4atac small nuclear)

UMLS: C1832117
